Gene list: regulation of ryanodine-sensitive calcium-release channel activity
Species: Homo sapiens
Database: Harmonizome dataset GO Biological Process Annotations 2025
Description: Any process that modulates the activity of a ryanodine-sensitive calcium-release channel. The ryanodine-sensitive calcium-release channel catalyzes the transmembrane transfer of a calcium ion by a channel that opens when a ryanodine class ligand has been bound by the channel complex or one of its constituent parts. (Gene Ontology, GO_0060314)
Link: http://amigo.geneontology.org/amigo/term/GO:0060314
Set type: biological process
Association: gene-biological process associations from curated gene annotations
Measurement: association by literature curation

Genes (17):
- CALM3 (calmodulin 3)
- CAMK2D (calcium/calmodulin dependent protein kinase II delta)
- JPH1 (junctophilin 1)
- FKBP1A (FKBP prolyl isomerase 1A)
- ASPH (aspartate beta-hydroxylase)
- JPH3 (junctophilin 3)
- CALM1 (calmodulin 1)
- CALM2 (calmodulin 2)
- TRDN (triadin)
- CLIC2 (CLIC family member 2)
- CASQ2 (calsequestrin 2)
- GSTM2 (glutathione S-transferase mu 2)
- SELENON (selenoprotein N)
- JPH2 (junctophilin 2)
- GSTO1 (glutathione S-transferase omega 1)
- SRI (sorcin)
- JPH4 (junctophilin 4)
